Organism: Homo sapiens
Source: ChEA3 tissue library, breast
Content: genes co-expressed with the factor in samples of this tissue

Co-expressed genes (300):
SUGCT FGFBP1 SPRR1B DHRS1 AC104650.1 MMP28 SH3BP1 SSU72P6 GNAL FBXO2 SOX15 RPS6KA1 SMIM10L2A KLK8 APOBEC3C TREM2 CBLC ETHE1 CARD10 ADAM23 FSCN1 COL22A1 TSPO KRABD1 BMS1P13
PCBP4 RP11-475I24.9 C22orf23 KRT14 NKX1-2 CDIP1 CTC-518B2.8 PKP3 S1PR5 TGM1 MSGN1 CBR1 CDHR1 KLK1 RAB38 KIAA0930 CSTA MYBBP1A SERINC2 CALML3 SFN ARTN NXN NTF4 RP11-402P6.13
MUL1 RP11-85L21.5 KLHL18 MICALL1 RP11-764I5.1 TRBVB CXorf49 CXorf49B TMEM256-PLSCR3 RP11-359P18.8 EEF1DP8 SSU72L1 TBC1D3P6 ZBED2 LRRC14 TRMT112P7 GEMIN2P1 THAP4 DUX4L12 KRT17 CSTP1 DNAJC19P2 POU5F1P2 RP11-314A15.2 AHCYP4
OR9G9 ASCL5 IPPKP1 RFKP1 RP11-64C12.9 RP11-357G3.1 RP11-31H15.2 RP5-1025A1.2 VGLL2 RP11-368M16.5 PIK3R5 SPATA3 OR1L8 OR6C3 COX11P1 OR13C6P AP000350.7 H2ACP1 UBA52P5 AZIN2 SLC47A1P1 SRIP1 RP11-260A9.1 LCE1F AC092568.1
RP11-453D16.1 HAND1 OR2W5 RP11-34H11.3 IGHVII-30-1 GS1-388B5.5 KLK10 PPP1R13L SNX18P27 ZFYVE9P2 RPS12P27 OR1M4P PLCD1 CEACAMP3 IGFL1 OR7G1 RP11-5P18.11 THAP7 AP000457.2 PYGB RP11-332G1.1 KRTAP23-1 CRIPTOP7 AC006499.3 CTD-2509G16.1
GABRP JMJD7 ABT1P1 FBLIM1 ITGB7 NPFF RP11-468E2.6 TNP1 CCKAR FXYD3 MARK2P14 IRX1 P3H2 MTCO2P24 CDK2AP2P2 OR10G3 RP11-793H13.10 IGLV3-30 IGLCOR22-2 RP11-261B23.1 FMO8P PEX16 CLMB TMEM247 MTND1P26
PPP1R14C RP11-59K5.1 SAPCD2P2 PDX1 OR2S1P PDLIM4 SPHKAP TREHP1 RABGGTA TMPRSS11E IGHVII-31-1 INPP5D HOMER3 CHCHD2P8 PRLHR RP4-657M3.2 KRT5 OR5M12P GGN H2AZP1 CARD18 GJD3 UBQLN4P1 EEF1GP7 SMARCD1
BNIP3P41 SALL4P5 PAWRP1 BTG1P1 SGCZ MAF DND1P1 GS1-388B5.4 KLK9 LCE1E RP11-218C23.1 RP11-326L9.2 RP11-876N24.1 AURKAIP1 KLK5 ITLN2 RP11-438F14.10 RP5-879K22.1 MDFI RP11-812E19.5 SPMIP10 RP11-73M18.11 BUB1B-PAK6 OR2G6 RP11-467D10.2
CDRT15P1 GPR15LG RPS2P28 OR2G2 NOXO1 RP11-340I6.4 IGFBP2 DMKN RP11-379K17.2 HCRTR1 KCNN4 WI2-2334D6.1 RTKN GSTP1 REG3A IFNWP2 TRIM53AP RSPO3 PAK6 EFNB1 SPRR4 SNORC RP1-31B8.1 PCDHA2 CAPNS1P1
SLC6A21P RP11-123G9.1 ANKRD54P1 Z84721.4 RASGEF1A OR2W4P IRX4 MYH7 RP11-74M13.6 SLC22A2 CTBP2P6 MTCO1P51 RP11-670N15.2 HTR6 PI3 CHCHD2P4 MIA PRKAG3 SCMH1 IL20RB CH17-248H7.3 NEFL CIMAP2 MAST4 B4GALT2
CCR9 RPL7P43 NIPA2P5 RP11-677O4.4 GJB5 CROCCP1 ENTR1P2 IGHV3-30-2 RP11-467H10.1 RP11-93I21.2 GLULP6 ANHX LL0XNC01-116E7.1 TICAM1 GUCY2F CRCT1 LYPLA2 DUX4 AC104389.32 ACOT7 NSG1 RP5-1121H13.1 GMDS SOSTDC1 ATP6V1G1P3
ZDHHC19 CTF1 FRMD1 ITGB4 FUOM KRT15 DDX11 SPATA31D2P CNN2 AC138028.1 SH3TC1 NPM2 RP11-259G18.1 OR8J3 FTMT SH3RF2 RBM17P2 SLC35G4 CARD17P TMEM102 CDC42EP5 TUBA3GP OSR1 VDAC2P3 NGFR

Transcription factor: ZFP57 (ZFP57 zinc finger protein)
